Organism: Homo sapiens
Source: miEAA, NPInter mature

microRNAs (4):
- hsa-miR-760
- hsa-miR-324-3p
- hsa-miR-339-5p
- hsa-miR-345-5p

microRNA set: WDR46
